# cellular response to increased oxygen levels (GO:0036295)

Organism: Sus scrofa
Source: miEAA, GO Annotations indirect mature

microRNAs (1):
ssc-miR-143-3p
